Organism: Xenopus tropicalis
Source: Xenbase phenotype annotations

Genes whose perturbation gives this phenotype (3):
- nup205 (nucleoporin 205kDa): morpholino injection PMID:33065118
- nup188 (nucleoporin 188kDa): morpholino injection PMID:33065118
- nup93 (nucleoporin 93kDa): morpholino injection PMID:33065118

Phenotype: abnormally localised basal body
An abnormally localised basal body.
Identifier: XPO:0126681
Synonyms: abnormal position of basal body
